vesicle docking involved in exocytosis
Homo sapiens, miEAA, miRPathDB GO Biological process mature

microRNAs (1):
- hsa-miR-33a-5p
